BENOXINATE HYDROCHLORIDE
Homo sapiens, Harmonizome dataset DGIdb Drug Targets 2026

Link: https://dgidb.org/results?searchType=drug&searchTerms=BENOXINATE HYDROCHLORIDE
Set type: drug
Association: protein-drug associations by data aggregation and curation
Measurement: association by data aggregation

Genes (11):
SCN7A, SCN11A, SCN3A, SCN4A, SCN2A, SCN8A, SCN1A, RAD52, SCN10A, SCN9A, SCN5A
